Organism: Xenopus laevis
Source: Gene Ontology annotations
Aspect: molecular function
Evidence codes: IEA electronic annotation

Genes annotated directly (3):
- msrb1.L (methionine sulfoxide reductase B1 L homeolog): enables, IEA
- msrb2.L (methionine sulfoxide reductase B2 L homeolog): enables, IEA
- msrb2.S (methionine sulfoxide reductase B2 S homeolog): enables, IEA

GO term: peptide-methionine (R)-S-oxide reductase activity
Catalysis of the reaction: L-methionyl-[protein] + [thioredoxin]-disulfide + H2O = L-methionyl-(R)-S-oxide-[protein] + [thioredoxin]-dithiol.
Identifier: GO:0033743
Synonyms: protein-methionine-R-oxide reductase activity
Parent terms: is a oxidoreductase activity, acting on a sulfur group of donors, disulfide as acceptor; is a catalytic activity, acting on a protein
